gga-miR-12261-3p
Gallus gallus, miRDB v6.0

Method: targets predicted by MirTarget, scored from 50 to 100; a score above 80 is most likely real

Predicted targets, score 80 to 90 (158):
ABCG1 ABTB1 ACAD9 ADA AHCY ANKMY2 APBB2 ARHGEF18 ARL1 ARMC2 ASAP2 ATAD2 ATXN2 AUH BIK BRD3 BST1 BTBD3 BTRC C17orf75 CA8 CALCOCO2 CCDC13 CCDC28A CD200R1B
CDCP1 CDK12 CENPU CHDH CHN2 CNKSR2 CNOT2 CPEB4 CRKL CTBS DCAF12L2 DCUN1D4 DENR DIPK1C DLG1 DPM1 DTWD2 EHD4 EIF2B3 EIF5B ELK4 EML5 EPHA4 EPYC ERCC8
ETF1 ETNK1 ETV1 FAM171B FKBP14 FRMD1 FSHB G3BP1 GABBR2 GAS7 GGT5 GOLIM4 GPSM1 GTF2F2 GUCY1A2 HHAT HIP1R IKZF3 IPCEF1 ISM2 ITGA6 JAM3 K123 KAT14 KCNA6
KIF11 KIF2A KIF5C LARP7 LGR4 LMOD3 LOC419250 LPIN2 LRRC40 LYSMD2 MAN1A1 MAP3K9 MAPK8 MARVELD2 MATCAP2 MEF2A METTL8 MPZL2 MTUS1 NAPG OPN5 PANK2 PAQR3 PCMT1 PFKFB2
PHAX PLA2G6 PLEKHB2 PPP1R13B PREX1 PSD3 PTPN2 PXDN RAB12 RAB35 RCBTB2 RERG RHOU RNF150 SCARF2 SCARI82 SCFD2 SEMA5A SERPINH1 SHISA5 SIPA1L2 SMPDL3A SMURF1 SOCS4 SORL1
SOWAHC SPATS2L SUCLG2 SVIP SYNGAP1 SYT14 TBCK TFAP2B TJP1 TMEM168 TMEM255A TMEM45A TMEM80 TRABD TRPC5 TRPM1 TSHZ2 TTLL7 TUBGCP3 TUBGCP4 UBAP1 UBASH3B UBE4B UBFD1 UBXN2A
UNC119 WDFY2 WDR37 YIPF5 ZBTB46 ZCCHC10 ZFYVE21 ZMAT2

Predicted targets, score 90 to 100 (60):
- ADPRHL2 (ADP-ribosylhydrolase like 2)
- ARHGAP17 (Rho GTPase activating protein 17)
- ASH1L (ASH1 like histone lysine methyltransferase)
- BAZ1B (bromodomain adjacent to zinc finger domain 1B)
- BEND4 (BEN domain containing 4)
- CDK6 (cyclin dependent kinase 6)
- CEP128 (centrosomal protein 128)
- CFAP90 (cilia and flagella associated protein 90)
- CHST3 (carbohydrate sulfotransferase 3)
- COLGALT2 (collagen beta(1-O)galactosyltransferase 2)
- CPD (carboxypeptidase D)
- DOCK5 (dedicator of cytokinesis 5)
- DST (dystonin)
- EGLN1 (egl-9 family hypoxia inducible factor 1)
- FAM76B (family with sequence similarity 76 member B)
- FBXO25 (F-box protein 25)
- FIGN (fidgetin, microtubule severing factor)
- FXR1 (FMR1 autosomal homolog 1)
- GABRB3 (gamma-aminobutyric acid type A receptor beta3 subunit)
- GANC (glucosidase alpha, neutral C)
- HACD2 (3-hydroxyacyl-CoA dehydratase 2)
- HEYL (hes related family bHLH transcription factor with YRPW motif like)
- IQCE (IQ motif containing E)
- JMY (junction mediating and regulatory protein, p53 cofactor)
- KANSL3 (KAT8 regulatory NSL complex subunit 3)
- KCNQ3 (potassium voltage-gated channel subfamily Q member 3)
- KHDC4 (KH domain containing 4, pre-mRNA splicing factor)
- KIF21A (kinesin family member 21A)
- LDLRAP1 (low density lipoprotein receptor adaptor protein 1)
- LIN7C (lin-7 homolog C, crumbs cell polarity complex component)
- LOC100857659 (keratin, type I cytoskeletal 42-like)
- LPP (LIM domain containing preferred translocation partner in lipoma)
- LZTS1 (leucine zipper tumor suppressor 1)
- MASP1 (mannan binding lectin serine peptidase 1)
- MYLK3 (myosin light chain kinase 3)
- NANS (N-acetylneuraminate synthase)
- NT5C2 (5'-nucleotidase, cytosolic II)
- PICALM (phosphatidylinositol binding clathrin assembly protein)
- PLEKHM3 (pleckstrin homology domain containing M3)
- PPM1L (protein phosphatase, Mg2+/Mn2+ dependent 1L)
- PPP2R3A (protein phosphatase 2 regulatory subunit B''alpha)
- PPP4R3A (protein phosphatase 4 regulatory subunit 3A)
- PRELID3A (PRELI domain containing 3A)
- PRKCB (protein kinase C beta)
- PTCHD1 (patched domain containing 1)
- PTPRT (protein tyrosine phosphatase, receptor type T)
- RGS6 (regulator of G protein signaling 6)
- SKI (SKI proto-oncogene)
- SLC19A2 (solute carrier family 19 member 2)
- SLC1A1 (solute carrier family 1 member 1)
- STN1 (STN1, CST complex subunit)
- SULF1 (sulfatase 1)
- SYNE3 (spectrin repeat containing nuclear envelope family member)
- TM2D2 (TM2 domain containing 2)
- TPK1 (thiamin pyrophosphokinase 1)
- UGCG (UDP-glucose ceramide glucosyltransferase)
- USP38 (ubiquitin specific peptidase 38)
- USP9 (ubiquitin specific peptidase 9)
- XKR6 (XK related 6)
- ZFAND6 (zinc finger AN1-type containing 6)

Transcript models since retired from RefSeq, score 80 or more (122):
XM_004935236, XM_015279801, XM_015284397, XM_015288813, XM_415936, XM_015280742, XM_015296612, XM_004935338, XM_015296610, XM_015290549, XM_015278982, XM_015284940, XM_015275687, XM_015289642, XM_015284942, XM_015293465, XM_015283859, XM_015291435, XM_015295788, XM_015284941, XM_015283527, XM_015288721, XM_015275797, XM_015293332, XM_015296788,
XM_015288799, XM_015278983, XM_015284394, XM_004937722, XM_015283854, XM_015276421, XM_015286169, XM_015291599, XM_015287398, XM_015293043, XM_015275362, XM_015279802, XM_015283534, XM_015275686, XM_004940505, XM_015297322, XM_015275832, XM_004934760, XM_015284116, XM_015294376, XM_015278981, XM_015284939, XM_015283857, XM_015296607, XM_015280967,
XM_004946993, XM_015277329, XM_015276814, XM_015288644, XM_015278667, XM_015289693, XM_015286890, XM_015284909, XM_015296783, XM_004940500, XM_015277594, XM_015292067, XM_015289879, XM_015278977, XM_015296784, XM_015276428, XM_015296786, XM_004937731, XM_015278976, XM_015280738, XM_004937725, XM_015278985, XM_015284937, XM_015280734, XM_015284396,
XM_015275800, XM_015287841, XM_015288794, XM_015291436, XM_015277328, XM_015291438, XM_015288805, XM_004940501, XM_015284974, XM_004935234, XM_004946990, XM_417344, XM_015275798, XM_015283860, XM_015275457, XM_015277519, XM_004940502, XM_015279424, XM_015291439, XM_015297451, XM_015276816, XM_015296374, XM_015292919, XM_015297961, XM_004940506,
XM_004934761, XM_015296785, XM_015296375, XM_423809, XM_004937723, XM_004945256, XM_004935235, XM_015295215, XM_015280746, XM_015277444, XM_015293331, XM_015287524, XM_015291440, XM_015295220, XM_015283526, XM_015284938, XM_015284398, XM_015278979, XM_015284975, XM_004946986, XM_004940510, XM_015280966
